Kinase: PNCK (pregnancy up-regulated nonubiquitous CaM kinase)
Species: Homo sapiens
Database: KEA3, GTEx.coexp library
Content: genes co-expressed with the kinase across GTEx samples

Co-expressed genes (300):
ABHD8, ABI2, ABR, ACTG2, ACTR3B, ADAP1, ADCY5, ADGRB1, ADGRB2, ADGRB3, ADISSP, AGAP1, AJAP1, AK5, AKAP5, ANKS1B, APBA1, ARF3, ARHGEF25, ARHGEF9, ARL3, ARNT2, ARPP19, ASIC1, ASTN1,
ATCAY, ATL1, ATP6V1H, ATP9A, B4GAT1, BAIAP2-DT, BCL2L2, BEX4, BMERB1, BRD3OS, BRINP1, BRSK1, BTBD9, C1orf216, C1QTNF4, C2orf80, C3orf70, C4orf50, CA11, CACNA1E, CACNG3, CACNG4, CALM1, CALM2, CALM3,
CAMK1G, CAMK2G, CAMKV, CASKIN1, CBX6, CBX7, CCDC106, CD27-AS1, CDH8, CDH9, CDIP1, CDK5, CDK5R2, CELF2-DT, CELF5, CFAP20DC-AS1, CHN1, CHRM1, CHRNB2, CHST10, CIT, CKB, CLIP3, CNN1, CPNE6,
CSMD3, CSRNP3, CTNNA2, CTXN1, CXXC4-AS1, CYP46A1, DACH2, DCLK2, DCTN1-AS1, DCX, DGKB, DIPK1A, DLG2, DLG4, DLGAP2, DLGAP3, DMWD, DPF1, DPP6, DTNBP1, DTX3, DYNLRB1, DZIP1, EFNB3, EHMT2,
ELFN2, ENOX1, EPB41L1, EPHX4, FAIM2, FAM149A, FAM168B, FAXC, FBXL16, FDX2, FGF13, FLRT1, FOXG1, FRMPD4, FRRS1L, FXYD6, GABBR1, GABRA2, GABRA4, GABRA5, GABRB3, GAD1, GAD2, GNAL, GNAO1,
GNAZ, GNG3, GPR45, GPRASP3, GRIA3, GRIN1, GRIN2B, GRM7, GUCY1B1, HABP4, HHIPL1, HPCAL4, HSD11B1L, HSPBP1, ICAM5, IDS, INHBA-AS1, ITPK1, ITPKA, JAKMIP1, JPH3, JPH4, KCNB1, KCNF1, KCNIP1,
KCNIP4, KCNJ4, KCNK4, KCNMA1, KCNN3, KCNQ3, KCNQ4, KIF3C, KIRREL3, KLHL23, LGI1, LINC01122, LMO3, LMTK3, LRP3, LRRC4B, LRRC4C, LRRC7, LRRTM1, LRRTM2, LRTM2, LSAMP, MAGEE1, MAP1A, MAP2,
MAP3K10, MAP6, MEGF8, MEIS2, MGAT5B, MLF2, MMP17, MOAP1, MORN4, NACC2, NAT14, NCDN, NCS1, NECAB1, NECAB2, NEXMIF, NGRN, NIM1K, NPTN, NRG3, NRSN1, NRSN2, NSG2, NT5C3B, NUDCD3,
NYAP1, PACSIN1, PALM, PCDH8, PCYT1B, PDZD4, PELI3, PIANP, PIN1, PJA2, PLA2G2C, PLCB1, PLEKHO1, PLPPR3, PLPPR4, PLPPR5, PNMA1, PNMA2, PPP1R12C, PPP1R9A, PPP2R2B, PRICKLE2, PRKACB, PRKAR1B, PRKCA,
PRKCG, PRMT8, PRNP, PSD, PTBP2, RAB6B, REEP1, REEP2, RGS7, RIMKLA, RIMS4, RPRML, SDC3, SELENOW, SEPTIN5, SERP2, SH2D5, SHANK2, SHISA7, SHISA9, SHISAL1, SLC25A23, SLC2A13, SLC32A1, SLC35F1,
SLC45A1, SLITRK3, SLITRK5, SMIM45, SMTN, SNPH, SNTG1, SNX32, SOBP, SORCS3, SOWAHA, SOX1-OT, SOX11, SPOP, SPRYD3, ST8SIA1, ST8SIA3, STK32C, STMN3, STUM, SYN2, SYT5, TACR2, TAGLN3, TCEAL2,
THRA, THY1, THYN1, TMEM121, TMEM240, TMEM271, TMEM35A, TPPP, TPRG1L, TRMT61A, TSPAN7, TSPOAP1, TSPYL3, TTC7B, UBE2V2, VSTM2A, VSTM2A-OT1, WASF1, WNT10B, YJEFN3, ZC3H12B, ZER1, ZNF428, ZNF667-AS1, ZSCAN18
